5-aminoimidazole ribonucleotide biosynthesis II
Mus musculus, MouseCyc, ConsensusPathDB

Genes (3):
- Gart (phosphoribosylglycinamide formyltransferase)
- Pfas (phosphoribosylformylglycinamidine synthase (FGAR amidotransferase))
- Ppat (phosphoribosyl pyrophosphate amidotransferase)
